GO term: promoter-enhancer loop anchoring activity
Species: Homo sapiens
Database: Gene Ontology annotations
Description: Bridging together two cis-regulatory elements, colloquially referred to as promoters and/or enhancers, holding two loop anchors together to maintain a chromatin loop.
Identifier: GO:0140585
Synonyms: enhancer-promoter loop anchoring activity
Parent terms: is a chromatin loop anchoring activity
Aspect: molecular function
Evidence codes: IDA direct assay; IEA electronic annotation; IMP mutant phenotype; ISS sequence or structural similarity; TAS traceable author statement

Genes annotated directly (8):
- ZIC1 (Zic family zinc finger 1): enables, IEA
- MSL2 (MSL complex subunit 2): enables, ISS; IEA
- CCAT1 (colon cancer associated transcript 1): enables, TAS PMID:31048766
- LINC00941 (long independently transcribed non-coding RNA 941): enables, IMP (has input CAPRIN2; positively regulates positive regulation of transcription by RNA polymerase II) PMID:32691935
- CASC11 (cancer susceptibility 11): enables, IMP (has input MYC; part of positive regulation of transcription by RNA polymerase II; positively regulates chromatin looping) PMID:31361039
- RUVBL2 (RuvB like AAA ATPase 2): enables, IMP (part of cellular response to estradiol stimulus; has input CCND1) PMID:23637611
- PCBP2 (poly(rC) binding protein 2): enables, IMP (has input MYC; part of positive regulation of transcription by RNA polymerase II; part of chromatin looping) PMID:31361039
- AHDC1 (AT-hook DNA binding motif containing 1): enables, IDA PMID:35585237
